Organism: Mus musculus
Source: miEAA, miRWalk GO mature

microRNAs (12):
mmu-miR-219a-5p, mmu-miR-1a-3p, mmu-let-7b-5p, mmu-miR-133a-3p, mmu-miR-124-3p, mmu-miR-149-5p, mmu-miR-30e-5p, mmu-miR-223-3p, mmu-miR-362-5p, mmu-miR-24-3p, mmu-miR-340-5p, mmu-miR-301b-3p

microRNA set: GO0055003 cardiac myofibril assembly
